Organism: Mus musculus
Source: miEAA, miRTarBase mature

microRNAs (3):
mmu-miR-17-5p, mmu-miR-30e-5p, mmu-miR-7b-5p

microRNA set: Necab1
